Disease: Doyne honeycomb retinal dystrophy
Species: Homo sapiens
Database: GenCC gene-disease validity submissions
Identifier: MONDO:0007471

Genes (3):
- CFH (complement factor H): supportive (autosomal dominant, Orphanet) PMID:18252232
- CFI (complement factor I): supportive (autosomal dominant, Orphanet) PMID:25986072
- EFEMP1 (EGF-like fibulin extracellular matrix protein 1): strong (autosomal dominant, Ambry Genetics); limited (autosomal recessive, Ambry Genetics); definitive (autosomal dominant, ClinGen) PMID:11384588 PMID:11389162; strong (autosomal dominant, Labcorp Genetics (formerly Invitae)) PMID:9230832 PMID:10369267; 3 more
